dihydrolipoamide branched chain acyltransferase activity
Rattus norvegicus, Gene Ontology annotations

Catalysis of the reaction: N(6)-[(R)-dihydrolipoyl]-L-lysyl-[protein] + 2-methylpropanoyl-CoA = N(6)-[(R)-S(8)-2-methylpropanoyldihydrolipoyl]-L-lysyl-[protein] + CoA. In addition to transferring the 2-methylpropanoyl group when acting on the oxoacid corresponding with valine, this activity also transfers the 3-methylbutanoyl and S-2-methylbutanoyl groups when acting on the oxo acids corresponding with leucine and isoleucine.

Identifier: GO:0043754
Synonyms: dihydrolipoamide branched chain transacylase activity; enzyme-dihydrolipoyllysine:2-methylpropanoyl-CoA S-(2-methylpropanoyl)transferase activity
Parent terms: is a acyltransferase activity, transferring groups other than amino-acyl groups
Aspect: molecular function
Evidence codes: IBA biological aspect of ancestor; IEA electronic annotation; ISO sequence orthology

Genes annotated directly (1):
- Dbt (dihydrolipoamide branched chain transacylase E2): enables, IEA; IBA; ISO
